vacuolar transport (GO:0007034)
Danio rerio, FishEnrichr library GO Biological Process GeneRIF

Set type: genes linked to the term through PubMed papers that mention both

Genes (9):
ednraa pik3r4 edn1 slc45a2 oca2 tpcn2 atp6v1aa vps11 192346
